Compound: NG 52
Species: Homo sapiens
Database: Probes & Drugs

Targets (8):
- CCNB1 (cyclin B1): biochemical pActivity 6.47
- GSK3B (glycogen synthase kinase 3 beta): inhibitor; biochemical pActivity 7.52
- CDC28: biochemical pActivity 5.16
- CDK1 (cyclin dependent kinase 1): inhibitor; biochemical pActivity 6.47
- MERTK (MER proto-oncogene, tyrosine kinase): biochemical pActivity 4.95; cellular pActivity 4.96
- EIF2AK2 (eukaryotic translation initiation factor 2 alpha kinase 2): biochemical pActivity 4.8
- PHO85: biochemical pActivity 5.7
- SRC (SRC proto-oncogene, non-receptor tyrosine kinase): biochemical pActivity 5.8
